Organism: Candida albicans SC5314
Source: Candida Genome Database phenotype annotations

Genes whose perturbation gives this phenotype (1):
- ZCF8 (Zcf8p): overexpression, homozygous diploid, classical genetics PMID:34781731

Phenotype: resistance to chemicals: decreased (nigericin)
Parent terms: is a resistance to chemicals: decreased
